Organism: Bos taurus
Source: Gene Ontology annotations
Aspect: molecular function
Evidence codes: IBA biological aspect of ancestor; IEA electronic annotation; ISS sequence or structural similarity

Genes annotated directly (1):
- ADAT2 (adenosine deaminase tRNA specific 2): enables, IEA; ISS; IBA

GO term: tRNA-specific adenosine-34 deaminase activity
Catalysis of the reaction: adenosine34 in tRNA + H2O + H+ = inosine34 in tRNA + NH4+.
Identifier: GO:0052717
Synonyms: tRNA(Ala)-A34 deaminase activity
Parent terms: is a tRNA-specific adenosine deaminase activity
